Organism: Mus musculus
Source: DoRothEA, low-confidence levels D and E
Confidence scale: A (highest, curated) to E (lowest, predicted from motifs or co-expression)

Confidence E, negative mode of regulation (327):
Vipas39 Tnrc18 Bicral Tmem60 Mtif3 Oard1 Osgepl1 Vma22 Zfp438 Fam217b Rad51c Dgcr2 Patz1 R3hdm1 Smug1 Snrnp35 Mfap1a Nkap Irf2 Zkscan2 Zfp764l1 Cfap20 Rnf25 Armc7 Pex11b
Ppp2r5d Nfyc Zscan2 Phaf1 Zfp213 Fosl2 Kat14 Zer1 Klhdc3 Lsm14b Zfp623 Magee1 Eid2b Riox1 Trim65 Fkbpl Ift70a1 Tada3 5730455P16Rik Hyls1 Zfp59 Tars2 Rwdd2b Kctd2 Zkscan5
Simc1 Tmem185a Zfp768 Polr2c Tmem186 Pip4k2b Mtg2 Amz2 Tmem268 Rprd2 Usp19 Chchd4 Tmem203 Nif3l1 Add1 Srr Zmat5 Zfp362 Mrpl10 Ndrg3 Zfp764 Czib Rnf34 Zfp212 Eif2b1
Fam220a Wdcp Glt8d1 Dcp1b Hnrnpul2 AI837181 Nrbp1 Slc37a4 Ccdc127 Tmem177 Prr12 Sirt3 Mff Ttc1 Lrrc47 Coq9 Atpaf1 Pex12 Zfp626 Vps33a Orai3 Aste1 AU015836 Tarbp2 Ints15
Peli3 Gle1 Amigo1 Rexo4 Alkbh3 Zfp318 Tab1 Sirt4 Pxmp4 1700030K09Rik Mblac2 B3gnt5 Zfp64 Pygo2 D17H6S53E Haus1 Bola1 Vps11 Sugp1 Tprg1l Kat7 Brf2 Znhit3 Elp6 Zfp607b
Zfp780b Trim32 Zfp142 Thap11 Zbtb14 2510002D24Rik Kbtbd7 Ift70a2 Chtf8 Zfp790 Bpnt1 Rnf185 Rufy1 Hars2 Map2k5 Zfp850 Exo5 Hexim2 Kbtbd3 Marchf8 Fam50b Pabir1 2510039O18Rik Ttll1 Kctd21
Dpf2 Dhfr Asb8 Unc50 Nfe2l1 Bcl9 Supt4a Cog2 Mlycd Spmip4 Vps26b Hmgcl Mvb12b Zfp661 Swsap1 Trappc12 Scyl3 Zfp282 Sdhaf1 Exd2 Pars2 Uck1 Zfp691 Ciz1 Timm22
Sap130 Pim1 Zfp652 Ranbp3 Nudt5 Med18 Ubtf Zfp879 Mrfap1 Det1 Six5 Fancf Dis3l Sap30l Rnf20 Zbtb45 Saxo6 Fxr2 Zfp69 Tti2 Coa5 Alkbh4 Zswim1 Mrps14 BC004004
Xrcc1 Agbl5 Rnf220 Slc46a3 Lman2l Midn Eif4enif1 Ptcd2 Sox12 Snap47 Ing4 Snapin Prune1 Zc3h10 Arhgef37 Slc35b4 Zswim9 Rdh14 Wdsub1 Chmp7 Nudcd3 Ttc9c Vps72 Parn Tfb1m
Zfp821 Abhd8 Hirip3 Pdcd7 R3hcc1 Thyn1 Zswim3 Fbxo25 Sall2 Samm50 Fam168a Kbtbd6 Pdk2 Gpank1 Gid4 Acot8 Zfp786 Akip1 Zfp322a Zfp553 B4gat1 Tfap4 Rbm45 Timm29 Tssk6
Fam117a Aktip Cep89 Sufu Hspa1l Zkscan4 Mief2 Ercc4 Zfp637 Zkscan3 Taf6l Zc3h12a Tceanc2 Bcdin3d Jade2 Adamts4 Inka1 Mrps9 Tmem242 Mif4gd Rnf14 Zfp13 Mfap1b Acbd6 Mtfmt
Trim68 Zfp592 Fosl1 Med22 Ehmt2 Pdcd2l Thap3 Gpatch3 Lysmd1 Trappc2l Dhx30 Pigc Irak1bp1 Unc45a Irf2bp1 Ppp1r26 Nudt2 Asb1 Urod Ccdc112 Tceanc Mtnap1 Zfp607a Nlrx1 Tirap
Zscan26 Zfp689 Ift70b Ankrd52 Nup62 Thap7 Parp16 Zfp382 Slc25a38 Zfp180 Amer1 Homez Cox11 Gmpr2 Zfp319 Ctcf Cog1 Pomgnt2 Zmym3 Zfp777 Vma12 Zfp60 Zbtb4 4931414P19Rik Ell2
Maf1 Cdpf1

Transcription factor: Zfp174 (zinc finger protein 174)
